GOBP_PROTEIN_LOCALIZATION_TO_CHROMOSOME_CENTROMERIC_REGION
Homo sapiens, MSigDB 2026.2.Hs, GO biological process

protein localization to chromosome, centromeric region

Exact source: GO:0071459

Members (36):
- KNL1 (kinetochore scaffold 1)
- ZW10 (zw10 kinetochore protein)
- H4C2 (H4 clustered histone 2)
- RB1 (RB transcriptional corepressor 1)
- CDK1 (cyclin dependent kinase 1)
- H2BC11 (H2B clustered histone 11)
- H4C15 (H4 clustered histone 15)
- AURKB (aurora kinase B)
- RCC2 (regulator of chromosome condensation 2)
- TRAPPC12 (trafficking protein particle complex subunit 12)
- H4C5 (H4 clustered histone 5)
- CTCF (CCCTC-binding factor)
- H2AC8 (H2A clustered histone 8)
- H4C13 (H4 clustered histone 13)
- CENPA (centromere protein A)
- H4C14 (H4 clustered histone 14)
- MTBP (MDM2 binding protein)
- IK (IK cytokine)
- H4C1 (H4 clustered histone 1)
- H4C8 (H4 clustered histone 8)
- CENPQ (centromere protein Q)
- H4C12 (H4 clustered histone 12)
- BOD1 (biorientation of chromosomes in cell division 1)
- H4C9 (H4 clustered histone 9)
- H4C11 (H4 clustered histone 11)
- H4C16 (H4 histone 16)
- HASPIN (histone H3 associated protein kinase)
- SPDL1 (spindle apparatus coiled-coil protein 1)
- H2AC4 (H2A clustered histone 4)
- BUB3 (BUB3 mitotic checkpoint protein)
- H4C4 (H4 clustered histone 4)
- H4C3 (H4 clustered histone 3)
- CHAMP1 (chromosome alignment maintaining phosphoprotein 1)
- KNTC1 (kinetochore associated 1)
- ZWILCH (zwilch kinetochore protein)
- H4C6 (H4 clustered histone 6)
